Organism: Homo sapiens
Source: DGIdb

Targets (10):
- BCHE (butyrylcholinesterase): FDA, PharmGKB
- CACNA1S (calcium voltage-gated channel subunit alpha1 S): PharmGKB
- CHRM1 (cholinergic receptor muscarinic 1): TEND, TdgClinicalTrial
- CHRM3 (cholinergic receptor muscarinic 3): TTD
- CHRNA1 (cholinergic receptor nicotinic alpha 1 subunit): agonist; ChEMBL, GuideToPharmacology
- CHRNB1 (cholinergic receptor nicotinic beta 1 subunit): agonist; ChEMBL
- CHRND (cholinergic receptor nicotinic delta subunit): agonist; ChEMBL
- CHRNE (cholinergic receptor nicotinic epsilon subunit): agonist; ChEMBL
- CHRNG (cholinergic receptor nicotinic gamma subunit): agonist; ChEMBL
- RYR1 (ryanodine receptor 1): PharmGKB

Compound: SUCCINYLCHOLINE
